e2f2
Homo sapiens, Harmonizome dataset GeneRIF Biological Term Annotations

E2F transcription factor 2. The protein encoded by this gene is a member of the E2F family of transcription factors. The E2F family plays a crucial role in the control of cell cycle and action of tumor suppressor proteins and is also a target of the transforming proteins of small DNA tumor viruses. The E2F proteins contain several evolutionally conserved domains found in most members of the family. These domains include a DNA binding domain, a dimerization domain which determines interaction with the differentiation regulated transcription factor proteins (DP), a transactivation domain enriched in acidic amino acids, and a tumor suppressor protein association domain which is embedded within the transactivation domain. This protein and another 2 members, E2F1 and E2F3, have an additional cyclin binding domain. This protein binds specifically to retinoblastoma protein pRB in a cell-cycle dependent manner, and it exhibits overall 46% amino acid identity to E2F1. [provided by RefSeq, Jul 2008] (NCBI Entrez Gene Database, 1870)

Set type: biological term
Association: gene-biological term associations from literature-supported statements describing functions of genes
Measurement: association by literature curation

Genes (14):
CCND2, CD38, E2F1, E2F2, E2F3, ECE1, GATA1, KDM5B, MIR155, MIR20A, MIRLET7A1, MYC, RB1, RYBP
